Gene set: nuclei
Species: Homo sapiens
Database: Harmonizome dataset Phosphosite Textmining Biological Term Annotations
Set type: biological term
Association: protein-biological term associations by occurrence of biological term in abstracts of publications describing phosphosite on protein
Measurement: association by text-mining

Genes (140):
- CDKN1A (cyclin dependent kinase inhibitor 1A)
- MARCKS (myristoylated alanine rich protein kinase C substrate)
- ESR1 (estrogen receptor 1)
- RPS6KA5 (ribosomal protein S6 kinase A5)
- STAT3 (signal transducer and activator of transcription 3)
- PLA2G4A (phospholipase A2 group IVA)
- RELB (RELB proto-oncogene, NF-kB subunit)
- WWOX (WW domain containing oxidoreductase)
- STK17B (serine/threonine kinase 17b)
- BAD (BCL2 associated agonist of cell death)
- S100A11 (S100 calcium binding protein A11)
- ID1 (inhibitor of DNA binding 1)
- MPLKIP (M-phase specific PLK1 interacting protein)
- PTK2 (protein tyrosine kinase 2)
- CDKN1B (cyclin dependent kinase inhibitor 1B)
- RELA (RELA proto-oncogene, NF-kB subunit)
- MAP2K1 (mitogen-activated protein kinase kinase 1)
- CTNNB1 (catenin beta 1)
- H2BC27P (H2B clustered histone 27, pseudogene)
- LIPE (lipase E, hormone sensitive type)
- YAP1 (Yes1 associated transcriptional regulator)
- CFL1 (cofilin 1)
- LDLRAP1 (low density lipoprotein receptor adaptor protein 1)
- STAT1 (signal transducer and activator of transcription 1)
- NFKB1 (nuclear factor kappa B subunit 1)
- POLR2A (RNA polymerase II subunit A)
- IFI16 (interferon gamma inducible protein 16)
- ELK1 (ETS transcription factor ELK1)
- HNRNPC (heterogeneous nuclear ribonucleoprotein C)
- RPTOR (regulatory associated protein of MTOR complex 1)
- CDC6 (cell division cycle 6)
- HTT (huntingtin)
- PKN1 (protein kinase N1)
- NPM1 (nucleophosmin 1)
- SP1 (Sp1 transcription factor)
- CEBPB (CCAAT enhancer binding protein beta)
- GOLGA2 (golgin A2)
- DYRK1A (dual specificity tyrosine phosphorylation regulated kinase 1A)
- PRKD1 (protein kinase D1)
- CREM (cAMP responsive element modulator)
- TP53 (tumor protein p53)
- ATF2 (activating transcription factor 2)
- FZR1 (fizzy and cell division cycle 20 related 1)
- TSC2 (TSC complex subunit 2)
- ACACA (acetyl-CoA carboxylase alpha)
- HDAC5 (histone deacetylase 5)
- TPD52 (tumor protein D52)
- ANAPC1 (anaphase promoting complex subunit 1)
- SHC1 (SHC adaptor protein 1)
- SUDS3 (SIN3A corepressor complex component SDS3)
- FOSL2 (FOS like 2, AP-1 transcription factor subunit)
- MDM4 (MDM4 regulator of p53)
- NUP210 (nucleoporin 210)
- CASP9 (caspase 9)
- KDR (kinase insert domain receptor)
- HSPB6 (heat shock protein family B (small) member 6)
- SNCA (synuclein alpha)
- CHEK1 (checkpoint kinase 1)
- SIK1 (salt inducible kinase 1)
- COIL (coilin)
- CRYAB (crystallin alpha B)
- GABPA (GA binding protein transcription factor subunit alpha)
- PLN (phospholamban)
- ATXN1 (ataxin 1)
- TP73 (tumor protein p73)
- NCAPD3 (non-SMC condensin II complex subunit D3)
- H1-2 (H1.2 linker histone, cluster member)
- AKT1 (AKT serine/threonine kinase 1)
- NHERF1 (NHERF family PDZ scaffold protein 1)
- PRKCI (protein kinase C iota)
- ARFGEF1 (ARF guanine nucleotide exchange factor 1)
- NEUROD1 (neuronal differentiation 1)
- ADD2 (adducin 2)
- MAPK3 (mitogen-activated protein kinase 3)
- DDX5 (DEAD-box helicase 5)
- RASGRF1 (Ras protein specific guanine nucleotide releasing factor 1)
- ADD1 (adducin 1)
- FOXO1 (forkhead box O1)
- HDAC4 (histone deacetylase 4)
- PGR (progesterone receptor)
- CIZ1 (CDKN1A interacting zinc finger protein 1)
- SET (SET nuclear proto-oncogene)
- PDPK1 (3-phosphoinositide dependent protein kinase 1)
- PRPF19 (pre-mRNA processing factor 19)
- MAF1 (MAF1 negative regulator of RNA polymerase III)
- MYL12B (myosin light chain 12B)
- TNP2 (transition protein 2)
- PRKAA1 (protein kinase AMP-activated catalytic subunit alpha 1)
- GSK3A (glycogen synthase kinase 3 alpha)
- MAPK8 (mitogen-activated protein kinase 8)
- CHEK2 (checkpoint kinase 2)
- CREB1 (cAMP responsive element binding protein 1)
- RPS6 (ribosomal protein S6)
- HMGN2 (high mobility group nucleosomal binding domain 2)
- TOP2A (DNA topoisomerase II alpha)
- HMGN1 (high mobility group nucleosome binding domain 1)
- RIOK2 (RIO kinase 2)
- H3-3B (H3.3 histone B)
- BUB3 (BUB3 mitotic checkpoint protein)
- MIP (major intrinsic protein of lens fiber)
- EIF6 (eukaryotic translation initiation factor 6)
- CDC25C (cell division cycle 25C)
- PTPN6 (protein tyrosine phosphatase non-receptor type 6)
- RYR2 (ryanodine receptor 2)
- MTOR (mechanistic target of rapamycin kinase)
- PPP1R14A (protein phosphatase 1 regulatory inhibitor subunit 14A)
- STAT2 (signal transducer and activator of transcription 2)
- EIF4EBP1 (eukaryotic translation initiation factor 4E binding protein 1)
- ATF4 (activating transcription factor 4)
- DMTN (dematin actin binding protein)
- H3C1 (H3 clustered histone 1)
- STAT5A (signal transducer and activator of transcription 5A)
- RPS6KB1 (ribosomal protein S6 kinase B1)
- RB1 (RB transcriptional corepressor 1)
- SMAD2 (SMAD family member 2)
- NUP98 (nucleoporin 98 and 96 precursor)
- HDAC9 (histone deacetylase 9)
- MAPK14 (mitogen-activated protein kinase 14)
- TARDBP (TAR DNA binding protein)
- MAPK1 (mitogen-activated protein kinase 1)
- TRPV4 (transient receptor potential cation channel subfamily V member 4)
- GSK3B (glycogen synthase kinase 3 beta)
- SRC (SRC proto-oncogene, non-receptor tyrosine kinase)
- TPT1 (tumor protein, translationally-controlled 1)
- MECP2 (methyl-CpG binding protein 2)
- H2AX (H2A.X variant histone)
- MDM2 (MDM2 proto-oncogene)
- APP (amyloid beta precursor protein)
- MAPT (microtubule associated protein tau)
- MYOZ2 (myozenin 2)
- NR1I2 (nuclear receptor subfamily 1 group I member 2)
- NACA (nascent polypeptide associated complex subunit alpha)
- EEF1A1 (eukaryotic translation elongation factor 1 alpha 1)
- FOXO3 (forkhead box O3)
- CDK1 (cyclin dependent kinase 1)
- DDI2 (DDI proteasomal shuttling factor 2)
- JUN (Jun proto-oncogene, AP-1 transcription factor subunit)
- NEK9 (NIMA related kinase 9)
- ZFP36 (ZFP36 zinc finger CCCH-type)
- PECAM1 (platelet and endothelial cell adhesion molecule 1)
